Organism: Rattus norvegicus
Source: miEAA, miRTarBase mature

microRNAs (8):
- rno-let-7d-3p
- rno-miR-181b-5p
- rno-miR-23a-3p
- rno-miR-23b-3p
- rno-miR-290
- rno-miR-324-5p
- rno-miR-328a-3p
- rno-miR-382-5p

microRNA set: 2022-09-03 00:00:00
